# Charcot-Marie-Tooth disease X-linked dominant 6

Organism: Drosophila melanogaster
Source: Alliance of Genome Resources disease annotations
Evidence codes: IEA electronic annotation

A Charcot-Marie-Tooth disease X-linked that has material basis in mutation in the PDK3 gene on chromosome Xp22.

Associated genes (1):
- Pdk (Pyruvate dehydrogenase kinase): implicated via orthology, IEA based on PDK3 (Hsa)

Identifier: DOID:0110207
Synonyms: CHARCOT-MARIE-TOOTH NEUROPATHY, X-LINKED DOMINANT, 6; CMT6X; CMTX6; X-linked Charcot-Marie-Tooth disease type 6
Parent terms: is a Charcot-Marie-Tooth disease type X; is a X-linked dominant disease
